Organism: Xenopus tropicalis
Source: Gene Ontology annotations
Aspect: biological process
Evidence codes: IBA biological aspect of ancestor; IEA electronic annotation

Genes annotated directly (1):
- aprt: acts upstream of or within, IEA | involved in, IBA

GO term: adenine salvage
Any process that generates adenine, 6-aminopurine, from derivatives of it without de novo synthesis.
Identifier: GO:0006168
Synonyms: adenine salvage pathway
Parent terms: is a purine nucleobase salvage; is a adenine biosynthetic process
